Set: nuclear envelope organization
Species: Homo sapiens
Database: Harmonizome dataset GO Biological Process Annotations 2023
Description: A process that is carried out at the cellular level which results in the assembly, arrangement of constituent parts, or disassembly of the nuclear envelope. (Gene Ontology, GO_0006998)
Link: http://amigo.geneontology.org/amigo/term/GO_0006998
Set type: biological process
Association: gene-biological process associations from curated gene annotations
Measurement: association by literature curation

Genes (18):
CTDNEP1, DMPK, EMD, LEMD2, LMNA, LMNB1, LMNB2, NEMP1, NUP155, NUP93, REEP3, REEP4, TMEM170A, TMEM43, TOR1A, TOR1AIP1, TOR1B, VPS4A
